Organism: Synechococcus elongatus PCC 7942
Source: iModulonDB, dataset elprecise300
Method: independent component analysis of an RNA expression compendium
Expression variance explained: 0.73%

Member genes:
- Synpcc7942_0855
- Synpcc7942_0856
- Synpcc7942_0857
- Synpcc7942_0858
- Synpcc7942_0859
- Synpcc7942_0860
- Synpcc7942_0905

iModulon: PhoTax iModulon
Category: uncharacterized
